Organism: Homo sapiens
Source: Harmonizome dataset GeneSigDB Published Gene Signatures
Set type: PubMedID
Association: gene-PubMedID associations by PubMedID of publication reporting gene signature
Measurement: association by data aggregation

Genes (221):
ABCG2, ADARB2, AGFG2, AKAP13, AKR1C2, ALDH1A3, AMELX, AMMECR1, ANAPC13, ANK1, ANK2, ANXA8, ARC, ARHGEF3, ARK2N, ART1, ASB1, B3GALT2, B3GNT1, B4GALT4, BAX, BCL7B, BMI1, BMP1, BNC1,
BPNT1, BTN1A1, C1R, C3, C4B, C7, CALB1, CASKIN2, CCL24, CCND2, CD151, CEBPD, CEP250, CEP63, CFLAR, CHD5, CHD9, CHRDL1, CIB2, CLDN15, CLIC4, CNN3, CPE, CRHR1, CRIM1,
CXCR6, CYP1A2, DAB2, DAPK1, DCAF13, DCN, DEFA4, DKK3, DSC3, EFCAB14, EFEMP1, EIF1, EIF1B, ETS2, EZR, FOS, FRMD4B, FYN, GABARAPL3, GABRA6, GABRB1, GADD45B, GAS1, GAS7, GATA6,
GATM, GDF3, GHRHR, GNAS, GNB5, GRIN2A, GRIP2, HEG1, HFE, HLF, HMG20B, HPN, HS3ST1, HSPA1B, HTRA1, ID2, ID3, IER2, IFI16, IFITM2, IGF1R, IGFBP4, IGFBP5, IGFBP6, IGHG1,
IGHV5-78, IL13RA1, IL17B, IL6ST, ING1, INTS9, ISCU, ITGB1, KCNJ8, KDR, KLF10, KLF4, KLK2, KLRC4, LARP4B, LCOR, LEPROT, LGALS8, LLPH, LPP, LUZP4, LXN, MAOB, MAPRE3, MAPT,
MAX, ME1, MED24, MEIS2, MEP1A, MGRN1, MIDEAS, MTUS1, MYO9B, MYOZ2, NAP1L3, NFIB, NPAS3, NR4A1, NR4A2, NRXN3, NUDCD3, NUMB, OBSL1, OR1E1, PAFAH2, PDGFC, PDGFD, PDLIM7, PHLDA1,
PINK1, PLA2G2E, POLR2M, PPP1CB, PPP3CC, PTEN, PTGDR2, PTGER3, PTP4A1, PTPN1, PYGL, PYGM, RARRES1, RASGRF1, RDH8, REEP1, RGS11, RGS2, RPL27, RPL36AL, RPS11P1, RPS27, RUNX1T1, SBSPON, SCG3,
SEC31A, SELPLG, SEMA3C, SEPTIN7, SERINC5, SERPING1, SIGMAR1, SIX3, SLC6A20, SLF2, SNCA, SOS1, SPCS3, SPRR2G, SPTBN1, SSR1, SYNPO2, TARDBPP1, TCEAL2, TEF, TENT5A, TIMP1, TLE4, TNFRSF13B, TOB1,
TPM1, TRGV7, TRIOBP, TRPA1, TSC22D3, TSPY10, TSPYL1, TTLL2, TXNIP, UBC, UBE2E1, UBE2I, UGT2A3, UNC93A, UPK3B, VIPR2, WNT5A, XDH, YIPF6, YWHAH, ZBTB1

Set: 20436685-ST5-2
Study: PMID:20436685
Link: http://genesigdb.org/genesigdb/signaturedetail.jsp?signatureId=20436685-ST5-2
